Organism: Rattus norvegicus
Source: Alliance of Genome Resources disease annotations
Evidence codes: IEA electronic annotation

Associated genes (9):
- Mtmr9 (myotubularin related protein 9): implicated via orthology, IEA based on mtm-9 (Cel)
- Pln (phospholamban): implicated via orthology, IEA based on Pln (Mmu)
- Dnm2 (dynamin 2): implicated via orthology, IEA based on DNM2 (Hsa), Dnm2 (Mmu)
- Klhl31 (kelch-like family member 31): implicated via orthology, IEA based on Klhl31 (Mmu)
- Mtmr6 (myotubularin related protein 6): implicated via orthology, IEA based on mtm-6 (Cel)
- Mtm1 (myotubularin 1): implicated via orthology, IEA based on Mtm1 (Mmu), mtm-1 (Cel), mtm1 (Dre)
- Mtmr2 (myotubularin related protein 2): implicated via orthology, IEA based on mtm-1 (Cel)
- Mtmr7 (myotubularin related protein 7): implicated via orthology, IEA based on mtm-6 (Cel)
- Mtmr1 (myotubularin related protein 1): implicated via orthology, IEA based on mtm-1 (Cel)

Further genes annotated to more specific terms (11):
Amph, Bin1, Bin2, Ccdc78, Gfer, Map3k20, Mtmr14, Mtmr3, Mtmr4, Mx1, Speg

Disease: centronuclear myopathy
A congenital structural myopathy characterized by abnormally located nuclei in skeletal muscle cells. The nuclei are located in the center of the cell, instead of their normal location at the periphery.
Identifier: DOID:14717
Synonyms: centronuclear myopathies; MTM1; myotubular myopathies; myotubular myopathy; myotubular myopathy 1
Parent terms: is a congenital structural myopathy
Child terms with annotated genes: autosomal recessive centronuclear myopathy (6); autosomal dominant centronuclear myopathy (4); centronuclear myopathy X-linked (8)
